Kinase: EPHA1 (EPH receptor A1)
Species: Homo sapiens
Database: KEA3, HIPPIE library
Content: binding partners from HIPPIE

Interacting proteins (91):
NCAPG2, NCAPD3, ACOT9, ABL1, DYM, AARS2, SAAL1, MAP3K1, DAPK1, EXOC5, TRIM25, TBC1D9, EXOC8, CBL, EFNA2, YES1, MTHFR, SRC, NF1, EIF2B4, FN1, CAMK1, STAG1, XPOT, UBE2V1,
TPTE, SMC2, EIF2B3, HEATR3, RASA1, CKAP5, GTPBP3, GBF1, PRKDC, IQCB1, HSP90AA1, PEX19, CENPU, FYN, OPA1, ARMC9, ALK, NCAPH2, SMG9, EFNA1, KNTC1, UBA1, KIF14, RRP1, EFNA5,
GSDME, HCK, HSP90AB1, EIF4G3, PKM, INPPL1, CTDSP2, VPS16, NUCB1, AP3M1, LTN1, TNPO2, FGR, GPN3, DIAPH3, FAM114A2, SMG8, HIP1R, EIF2B2, EXOC6B, EXOC7, PTPN11, DYNC2H1, STK17B, SMG1,
XPO4, EFNB2, MTMR14, HAUS7, SMURF2, UBE2N, DYNC2LI1, RINT1, EIF2B5, HOOK2, LRBA, USP34, BTAF1, CAND2, ELMO2, WDR13
